# mitochondrial ATP synthesis coupled electron transport

Organism: Schizosaccharomyces pombe
Source: Gene Ontology annotations
Aspect: biological process
Evidence codes: IGI genetic interaction

The transfer of electrons through a series of electron donors and acceptors, generating energy that is ultimately used for synthesis of ATP, as it occurs in the mitochondrial inner membrane or chloroplast thylakoid membrane.

Genes annotated directly (1):
- cyc1 (cytochrome c): involved in, IGI with SGD:S000000765 PMID:6287225

Further genes annotated to more specific terms (28):
cob1, cox1, cox12, cox13, cox2, cox3, cox4, cox5, cox6, cox7, cox8, cox9, cyt1, emi5, erv1, nde1, ndi1, qcr10, qcr2, qcr6, qcr7, qcr8, qcr9, rip1, sdh1,
sdh2, sdh3, tim18

Identifier: GO:0042775
Parent terms: is a ATP synthesis coupled electron transport
Child terms with annotated genes: mitochondrial electron transport, NADH to ubiquinone (2); mitochondrial electron transport, succinate to ubiquinone (5); mitochondrial electron transport, ubiquinol to cytochrome c (10); mitochondrial electron transport, cytochrome c to oxygen (13)
